Organism: Homo sapiens
Source: miEAA, GO Annotations indirect mature

microRNAs (48):
- hsa-let-7a-5p
- hsa-let-7b-5p
- hsa-let-7c-5p
- hsa-let-7f-5p
- hsa-miR-125b-5p
- hsa-miR-1283
- hsa-miR-142-5p
- hsa-miR-148b-3p
- hsa-miR-150-5p
- hsa-miR-18a-5p
- hsa-miR-18b-5p
- hsa-miR-190a-3p
- hsa-miR-191-5p
- hsa-miR-192-5p
- hsa-miR-215-5p
- hsa-miR-218-5p
- hsa-miR-3145-3p
- hsa-miR-3159
- hsa-miR-320a-3p
- hsa-miR-328-3p
- hsa-miR-331-5p
- hsa-miR-335-3p
- hsa-miR-340-5p
- hsa-miR-346
- hsa-miR-3618
- hsa-miR-410-3p
- hsa-miR-425-5p
- hsa-miR-4438
- hsa-miR-4517
- hsa-miR-455-5p
- hsa-miR-4678
- hsa-miR-4720-3p
- hsa-miR-4735-3p
- hsa-miR-4753-3p
- hsa-miR-4761-5p
- hsa-miR-4804-3p
- hsa-miR-5007-3p
- hsa-miR-5197-3p
- hsa-miR-5590-3p
- hsa-miR-598-3p
- hsa-miR-615-3p
- hsa-miR-619-5p
- hsa-miR-636
- hsa-miR-6504-3p
- hsa-miR-6778-3p
- hsa-miR-6809-3p
- hsa-miR-6814-5p
- hsa-miR-7151-3p

microRNA set: specification of axis polarity (GO:0065001)
